microRNA: mmu-miR-337-3p
Species: Mus musculus
Database: DIANA-TarBase v9

Targets supported by HITS-CLIP (7):
- Nsd3 (nuclear receptor binding SET domain protein 3)
- Lyst (lysosomal trafficking regulator)
- Sipa1l3 (signal-induced proliferation-associated 1 like 3)
- BC005537 (cDNA sequence BC005537)
- Slc30a7 (solute carrier family 30 (zinc transporter), member 7)
- H3c6 (H3 clustered histone 6)
- Scp2 (sterol carrier protein 2, liver)

Targets supported by Microarrays (792):
C3, Pigk, Aif1l, Yrdc, Cited1, Pcgf6, Zfp101, Cul1, Slain2, Sox4, Qtrt2, Cep68, Snca, Lrrc8b, Sipa1l2, Rab8b, Galnt1, Prdm5, Nmrk1, Reep3, Hdgf, Bmp2, Ypel5, Irgq, Washc2,
Kif12, Pdgfc, Slc30a6, Zdhhc24, Epha4, Ppp1r35, Tmem64, Runx1, Antxr2, Acer3, Brd3, Myorg, Pecr, Cdh13, Lpcat3, Gng10, Mreg, Ddx50, Rnf24, Appl1, Ccdc43, Mospd2, Cd55, Kcnj4, Phyhd1,
Cnksr3, Utp14a, Tmem17, Dse, Ppm1h, Axl, Wasf1, Dcxr, Lrrc75b, Sall2, Lonrf1, Abhd2, H2ac25, Sox9, Ncor1, Heatr6, Nmnat3, Fyn, Fbxl5, Gramd4, Zranb1, Cables2, Ddx43, Fzd4, Cyp1a1,
Zmat3, Kif21b, Dpep2, Areg, Tirap, Dnajc25, Tmem209, Mob1b, Nol9, Bach1, Phc1, Hoxb13, Sinhcaf, Tox3, Etv3, Limch1, Kif5c, Adam19, Fdxacb1, Ctsl, Fras1, Gjc1, Sys1, Pacs1, Josd2,
Casp7, Tmcc3, Slc25a29, Fam220a, Zfp275, Acvr2b, Lmtk2, Tmem53, Slc25a10, Pan2, Rab4b, Rpgrip1l, Tada1, Asf1a, 5730455P16Rik, Map3k3, Prpf4, Smad9, Ugt1a6b, Zfp292, Ino80, Prpf4b, Stx17, Rps6ka5, Gpr137b,
Hoxa10, Rap2b, Sh2b2, Abtb3, E2f5, Fahd1, Rnf125, Zfp184, Rnase10, Tmem150a, Zfp362, Zfp608, Brox, Supt16, Tlcd5, Dagla, Mettl14, Zbtb8a, Kmt2c, Plcxd2, Cracd, Rufy3, Rasl11a, Ldlrap1, Dclk2,
Dtx3, Ift88, Maob, Mta3, Dyrk1a, Vasn, Pank1, Chd9, Fam43a, Zfp462, Prrc2c, Ift81, Plod2, Ptchd1, Sema4d, Nemp1, Il17rd, Clcn5, Rufy4, Prkar2b, Plekhf2, Heca, Zfp1009, Smox, Tusc1,
Otud6b, Tnnt2, Psen1, Atp11c, Iah1, Ppt1, Zkscan3, Hspb2, Gabpb1, Selenoi, Pcnx4, Tmem161b, Ccnd2, Cyb5rl, Dennd2a, Rpp40, Cdc42se1, Esyt1, Lhx2, Serpine1, Etv6, Nr2f1, Garem2, Ilf3, Tpmt,
Flrt3, U2af1, Foxd1, Cmtm3, Gsdme, Prkca, Ets2, Dcaf5, Poglut1, Kctd13, Ccl17, Gem, Cpsf6, Psat1, Zfp467, Khdc4, St3gal6, Gm14322, Crlf1, Osbpl8, Maff, Meis2, Mtmr10, Mt2, Zfp518b,
Srp54a, Pla2g12a, Sirt5, Snx8, Tomm70a, Nectin3, Trappc8, Pip4k2c, Tbc1d5, Nsf, Ankib1, Senp7, Dusp28, Frmd5, Ror2, Tigd3, Pik3r1, Fam171a1, Lurap1, Plekhg4, Ddah1, Ralgapa1, Marcksl1, Dcun1d4, Plxnb1,
Cbfb, Lmbrd1, Pex10, Rnft2, Pank3, Srgap1, Spring1, Fam171b, Chd7, Il6st, Gnaq, Vrk1, Wasl, Smarcd3, Asap2, Rasl11b, Mcu, Coq5, Ndufaf3, Hnrnpa0, Usp6nl, Siah1a, Arpc1a, Tbce, Sft2d2,
Mgmt, Cachd1, C1ra, Rbm12b2, Kdm2b, Garem1, Fndc3a, Mettl22, Odf2l, Bmf, Fnip2, Ei24, Myb, Snx7, Ppfibp1, Tnfaip8, Hpcal1, Socs5, Eef2kmt, Prxl2a, Tnrc6c, Qtman, Slc16a13, Fjx1, Mroh1,
Fbxo45, Klhl7, Ubxn2b, Tcea1, Ttll4, Tnks, Sestd1, Megf9, Ly96, Pde7a, Snx9, Gdnf, Dcp2, Mpdz, Ncoa2, Pik3r3, Dennd1a, Utp25, Edrf1, Emb, Pkig, Ccdc50, Sertad4, Cyp7b1, Lactb2,
Macrod1, Zbtb10, Tcf7l1, Traf6, Csrp2, Sh3pxd2b, Asxl2, Zfp160, Xxylt1, Cox6a2, Pak3, Zfp652, Litaf, Sf3b1, Gng12, Spsb4, Slc41a2, Parp8, Ppm1e, Aqr, Slain1, Mier3, Fst, Snx30, Ahr,
Slc31a2, Rabgap1l, Rcan1, Gabpb2, Enc1, 4632415L05Rik, Thsd4, Lgalsl, Cyb5d2, Slc26a1, Pik3cb, Uprt, Tubgcp5, Crtc3, Chlsn, Kitl, 4921524J17Rik, Ercc5, Exog, Eeig1, Lzic, Tgfbr3, Mdn1, Jcad, Slc40a1,
Ube2g1, Ptp4a1, Rufy1, Cdyl, Uri1, Vps26b, Lmln, Cxxc5, Cep104, Arxes2, Eif2a, Dot1l, Sergef, Prpf40a, Gprc5b, Mex3b, Snn, Efna5, Slpi, AU022252, Tmem131, Bpgm, Zeb1, Pdlim7, Wdr54,
Fem1c, Gemin2, Fmr1, Fgf13, Nopchap1, Lhfpl2, Ammecr1, Plekha7, Akap13, Tcf12, Rab31, Btbd6, Ddx41, Smad7, Mthfd2l, Klf9, Gja1, Zfp346, Ppp1r12a, Phlpp1, Metap1d, Tacc1, Antxr1, Usp22, Yes1,
Pmaip1, Syt13, Akt1s1, Gata4, Fabp5, Hyls1, Phip, Arhgap32, Gcgr, Tasor, Rhobtb3, Nfkb1, Wnt9a, Fam171a2, Cep112, Wnk1, Fancm, Mphosph10, Aopep, Syncrip, Slc30a1, Pard3, Arhgef6, Srebf2, Zik1,
Smcr8, Gdpd2, D5Ertd579e, Pcid2, Tmem89, Bend7, Tbc1d8b, Zfp946, Crb2, Msl1, Lpin2, Zfp280d, Parp3, Itfg2, Cebpa, Dusp2, Mga, Zfp647, 6030458C11Rik, Gprasp1, Crocc, Foxg1, Pax3, P2ry2, Cox14,
Slc25a22, Nbea, Zbtb14, Ankrd52, Alg10, Pam, Pdzd4, Fam222a, Slc23a2, Clybl, Cnnm2, Rorb, Dgkd, Efnb1, Heg1, 1700025G04Rik, Cd109, Nmb, 0610030E20Rik, Zfp984, Col18a1, Ikbkg, Mkln1, Fbrsl1, Rbms2,
Cacul1, Rap2a, Rasa1, Ippk, Smarcad1, Pals1, Map3k20, Notch3, Nr1d2, Det1, Btg2, Sos2, Pex5, Cul3, Fosl1, Frrs1, Bud13, Suclg2, Sh3bgrl2, Scoc, Thbs4, Mto1, Six4, Becn1, Dusp8,
Prmt3, Vps37d, Ddx25, Erlec1, Pkd2, Immp2l, Rbmx2, Apaf1, H1f1, Klf15, Ppp4r3a, Tmem86a, Cables1, Cdc5l, Abcc4, Samd5, Slc25a17, Papln, Spryd4, Pogz, Cdk2, Slc51b, Rgs12, Egln3, Man2a2,
Itm2a, Ap3s2, Slc29a4, Zfp871, Prkg1, Dbn1, Trpm7, Farp1, Ube2w, Prkdc, Pabir1, Dcbld1, Dync2h1, Unc13c, Msl2, Nhsl1, Myo1b, Enah, Cdk20, Ddr1, Fam120b, Adss2, Mkx, Sec63, Xpo6,
Zfp1008, Hif1an, Cadm2, Gm10406, Rragb, Ecpas, Zcchc14, Bmper, Gpr85, C1galt1, Coq10a, Usp31, Ccdc68, Foxq1, Dock1, Glrx, Itch, Pkia, Adamts7, Ino80c, Greb1l, Ppp3cc, Clgn, Tmem245, Zfp532,
Rapgef2, Timm29, Dpf2, Anp32e, Bdh2, Apobec1, Tedc2, Renbp, Cenpl, Klra4, Evl, Zfc3h1, Hspb6, Bcl7a, Ctla2a, Cd276, Steap1, Cav1, Tagap, Lrrc14b, Pspc1, Ccne1, Apln, Slc25a20, Aim2,
Frk, Chac1, Mtss2, Dip2c, Ado, Nfya, Tamalin, Uevld, Ndel1, Ccnt1, Sirpa, Irx1, Zfp41, H1f0, Nrip1, Tsr2, Atg10, Arl14ep, Pgm2l1, Myl9, Rfng, Alg8, Eif2ak1, Slc37a3, Napg,
Nfat5, Tmem144, Cyb561a3, Zdhhc20, Ptprr, Rusc2, Amhr2, Lpp, Serpinb9, Ubp1, E2f3, Podxl, Asphd2, Cfap418, Adarb1, Slc35d1, Pik3r4, Klhl20, Dffb, Bex2, Smpdl3b, Vegfc, Wee1, Pank2, Vopp1,
Zfp992, Tspan14, Ints8, Hnrnpul2, Tet2, Gorasp2, Elovl4, Fam135a, Nectin1, Nr4a2, R3hcc1l, Parn, Osbpl9, Pum3, Cers4, Marveld2, Fbxl18, Ptrh1, Cmc1, Wnt5b, Zdhhc17, Pfkfb2, Fbxo42, Rab3il1, Ppargc1a,
Hmgcll1, Sde2, Unc13b, Ldhb, Psme4, Ghr, Rictor, Fuom, Ankrd26, Tead4, 1110059E24Rik, Stx6, Zfp236, Tmem170, Dmtf1, Pitpnm2, Rnf145, Bnc1, Tnrc18, Stam2, Rnd3, Ints6l, Rflnb, Isca1, Tiparp,
Pptc7, Rgs17, Onecut2, Pmepa1, 2610008E11Rik, Cbx2, Kdr, Kctd6, Washc4, Afap1, Dhrs4, Mfhas1, Pcbp1, St6galnac6, Igf2bp2, Tmed8, C2cd2, Zdhhc4, Arhgap10, Slc66a2, Aqp3, Egr2, L3hypdh, Mbtd1, Plau,
Cnot9, Irx3, Rxylt1, Pus7l, Vegfb, Cytip, Nr2c1, Abi3, Tceal3, Zbtb16, Usp24, Popdc3, Swap70, B630019K06Rik, Prl2c1, Atp6v0e2, Cnst, Dock4, Tbc1d16, Zfp692, Snx13, Megf10, Ubn1, Arhgef10l, Cdc25a,
Gmpr, Tanc1, Cwc27, Zfp273, Prepl, Rasa2, Tmem229b, N4bp2, Prpf38b, Acat1, Fndc3c1, Jarid2, Zfp704, E130308A19Rik, Cep120, Tasor2, Prl2c5
